Organism: Escherichia coli K-12
Source: Gene Ontology annotations
Aspect: biological process
Evidence codes: IEA electronic annotation; IMP mutant phenotype; NAS non-traceable author statement

Genes annotated directly (5):
- ybhR (ABC exporter membrane subunit YbhR): involved in, NAS PMID:27112147
- mdtF (multidrug efflux pump RND permease MdtF): acts upstream of or within, IMP PMID:11914367
- mdtK (multidrug efflux pump MdtK): involved in, IEA
- ybhS (ABC exporter membrane subunit YbhS): involved in, NAS PMID:27112147
- ybhF (ABC exporter ATP binding subunit YbhF): involved in, NAS PMID:27112147

Complexes and other annotated entities (1):
- Sodium/lithium ABC transporter complex: involved in, NAS PMID:27112147

GO term: xenobiotic transmembrane transport
The process in which a xenobiotic, a compound foreign to the organism exposed to it, is transported across a membrane. It may be synthesized by another organism (like ampicilin) or it can be a synthetic chemical.
Identifier: GO:0006855
Synonyms: drug membrane transport
Parent terms: is a xenobiotic transport; is a transmembrane transport
